meconium aspiration syndrome
Mus musculus, Alliance of Genome Resources disease annotations

A lung disease that is characterized by a newborn breathing in a mixture of meconium and amniotic fluid into the lungs around the time of delivery.

Identifier: DOID:11049
Synonyms: meconium aspiration; meconium inhalation; neonatal aspiration of meconium
Parent terms: is a syndrome; is a Lung Injury; is a Fetal Diseases; is a Infant, Newborn, Diseases; is a Respiration Disorders
Evidence codes: IEA electronic annotation; TAS traceable author statement

Associated genes (6):
- Agt (angiotensinogen): marker via orthology, IEA based on Agt (Rno)
- Agtr2 (angiotensin II receptor, type 2): implicated via orthology, IEA based on Agtr2 (Rno)
- Atf2 (activating transcription factor 2): implicated, TAS (Atf2<tm1Sis>) PMID:10364225
- Nos2 (nitric oxide synthase 2, inducible): marker via orthology, IEA based on Nos2 (Rno)
- Ptgs2 (prostaglandin-endoperoxide synthase 2): marker via orthology, IEA based on Ptgs2 (Rno)
- Scgb1a1 (secretoglobin, family 1A, member 1): marker via orthology, IEA based on SCGB1A1 (Hsa)
